Organism: Schizosaccharomyces pombe
Source: PomBase single-locus phenotype annotations

Genes whose perturbation gives this phenotype (1):
- sec3 (exocyst complex subunit Sec3): sec3-916 (amino_acid_mutation, Not assayed or wild type, microscopy) PMID:22891673

Further genes annotated to more specific terms (7):
cdc8 end4 fim1 for3 myo52 rax2 rga1

Phenotype: abnormal actin cables
A physical cellular phenotype observed in the vegetative growth phase of the life cycle in which the amount, distribution, or morphology of actin cables is abnormal. Actin cables are parallel actin filament bundles nucleated by formin, and are the most common form of actin filament bundles found in yeasts.
Identifier: FYPO:0002435
Synonyms: abnormal actin cables during vegetative growth; abnormal formin-nucleated actin cables
Parent terms: is a abnormal actin cytoskeleton during vegetative growth
Child terms with annotated genes: misoriented actin cables (4); actin cables absent from cell (5)
